# Renal carcinoma familial

Organism: Homo sapiens
Source: Enrichr library Rare Diseases AutoRIF ARCHS4 Predictions
Set type: genes associated with a disease
Resource: https://amp.pharm.mssm.edu/geneshot/

Genes (200):
CHMP4B, CDC37, LAP3, SEC24C, TYK2, RAB35, APH1A, BLTP2, MYO9B, VASP, TEP1, MSN, LRP10, SEC61A1, CERS2, XAB2, RELB, DCAF15, PCNX3, ZC3H12A, DLST, KLF16, ARAP1, PRKCD, BAG6,
ATP13A3, NACC1, EHBP1L1, ELL, PHRF1, LRRC59, CAPZB, DHX37, HNRNPL, GRAMD1A, EIF4G1, ARHGEF11, MYH9, ABCC1, CMTR1, CTDSP1, TKT, SLC4A2, STAT6, SMG5, AKT1S1, SENP3, GANAB, MOGS, ATXN2L,
FAM120A, SEC16A, NOP9, RPS6KA1, FBRS, CNOT1, NINJ1, GNAI2, DHX38, AP5B1, GRN, MGAT1, IGF2R, TPD52L2, OGFR, PICALM, TRAF1, MAPKAPK2, NFKB2, INPPL1, UBE2Z, SQOR, FOSL2, PRPF8, SART1,
KIAA2013, USP19, KHNYN, PIEZO1, ANXA11, EHD1, PRRC2A, HNRNPUL1, CCAR2, SZRD1, PTBP1, ERF, TMBIM1, PIK3R5, FURIN, CLCN7, DIAPH1, DNM2, MED15, CCDC71, ZNF865, MAN2B1, ANKRD52, B4GALT5, PES1,
SH3BP1, MAP2K3, TAOK2, LASP1, MSC, TNFRSF1B, GAK, CALR, ABCD1, PLCB3, PFKFB3, TGFB1, PPP1R18, GCN1, CEBPB, PKM, NUCB1, RIPK1, RNF19B, NFKB1, PARP4, TRIP10, AKT1, TMEM127, TATDN2,
P4HB, ADAR, KDM2A, ARHGEF2, TAGLN2, SURF4, UNC93B1, RAB5C, SBNO2, ACTR3, GAA, INTS1, U2AF2, PTPN1, REXO1, PI4K2B, TNFRSF14, ACTR2, CARM1, PNPLA6, TCIRG1, WDR1, RAPGEF1, NPLOC4, PPIF,
EHD4, TNFAIP2, FLII, SNX9, TNIP1, GRINA, GATAD2A, SMARCD2, LAMP1, TRIM25, TGOLN2, RAVER1, HELZ2, ACIN1, EIF3B, SEPTIN9, CLUH, TRAPPC10, ZDHHC5, PLEKHM2, ELF4, WDR81, PACSIN2, ISY1-RAB43, KDM5C,
PPP6R1, CSK, UPF1, CTSZ, TAP1, BCL3, IRAK1, STK40, TLN1, TICAM1, CHPF2, SLC39A7, BAX, SUPT6H, HIRA, PIM3, PBX2, ICAM1, TBC1D2B, MAFG, ANAPC2, INCENP, GNB2, CANT1, SDF4
